Set: CAMP
Species: Homo sapiens
Database: Harmonizome dataset Guide to Pharmacology Protein Ligands of Receptors
Description: cathelicidin antimicrobial peptide. This gene encodes a member of an antimicrobial peptide family, characterized by a highly conserved N-terminal signal peptide containing a cathelin domain and a structurally variable cationic antimicrobial peptide, which is produced by extracellular proteolysis from the C-terminus. In addition to its antibacterial, antifungal, and antiviral activities, the encoded protein functions in cell chemotaxis, immune mediator induction, and inflammatory response regulation. [provided by RefSeq, Sep 2014] (NCBI Entrez Gene Database, 820)
Link: http://www.guidetopharmacology.org/GRAC/LigandDisplayForward?ligandId=820
Set type: ligand (protein)
Association: receptor-ligand (protein) associations by expert curation
Measurement: association by literature curation

Genes (1):
- FPR2 (formyl peptide receptor 2)
